IMPDH1P11
Homo sapiens, miEAA, miRTarBase mature

microRNAs (13):
- hsa-miR-19a-3p
- hsa-miR-19b-3p
- hsa-miR-3614-3p
- hsa-miR-4679
- hsa-miR-4733-5p
- hsa-miR-518a-5p
- hsa-miR-527
- hsa-miR-548at-5p
- hsa-miR-595
- hsa-miR-648
- hsa-miR-6513-3p
- hsa-miR-6814-5p
- hsa-miR-9-3p
